Organism: Caenorhabditis elegans
Source: Gene Ontology annotations
Aspect: molecular function
Evidence codes: IBA biological aspect of ancestor; IEA electronic annotation

Genes annotated directly (1):
- alh-6: enables, IEA; IBA

GO term: L-glutamate gamma-semialdehyde dehydrogenase (NAD+) activity
L-glutamate 5-semialdehyde + NAD+ + H2O = L-glutamate + NADH + 2 H+.
Identifier: GO:0003842
Parent terms: is a aldehyde dehydrogenase (NAD+) activity
